# V(D)J recombination (GO:0033151)

Organism: Homo sapiens
Source: miEAA, GO Annotations indirect mature

microRNAs (272):
hsa-miR-302d-3p hsa-miR-200a-3p hsa-miR-519b-3p hsa-miR-181b-5p hsa-miR-548g-3p hsa-miR-1237-3p hsa-miR-6741-3p hsa-miR-4742-5p hsa-miR-302d-5p hsa-miR-582-5p hsa-miR-4793-3p hsa-miR-4699-3p hsa-miR-142-3p hsa-miR-302f hsa-miR-328-3p hsa-miR-6791-3p hsa-miR-484 hsa-miR-5089-5p hsa-miR-548x-3p hsa-miR-5580-3p hsa-miR-18a-3p hsa-miR-302b-3p hsa-miR-3928-5p hsa-miR-1976 hsa-miR-4684-5p
hsa-miR-526b-3p hsa-miR-302b-5p hsa-miR-548e-3p hsa-miR-22-3p hsa-let-7b-5p hsa-miR-20a-3p hsa-miR-106a-3p hsa-miR-186-5p hsa-miR-548ah-5p hsa-miR-1248 hsa-miR-670-3p hsa-miR-4795-5p hsa-miR-6869-5p hsa-miR-1228-3p hsa-miR-648 hsa-miR-23b-3p hsa-miR-6798-5p hsa-miR-548j-3p hsa-miR-877-3p hsa-miR-100-5p hsa-miR-372-3p hsa-miR-141-5p hsa-miR-3941 hsa-miR-191-3p hsa-miR-520b-3p
hsa-miR-6881-3p hsa-miR-4766-3p hsa-miR-4252 hsa-miR-6868-3p hsa-miR-218-5p hsa-miR-181d-5p hsa-miR-130a-3p hsa-miR-571 hsa-miR-6753-5p hsa-miR-7853-5p hsa-miR-3123 hsa-miR-4487 hsa-miR-223-5p hsa-miR-557 hsa-miR-4509 hsa-miR-374c-3p hsa-miR-193b-3p hsa-miR-1283 hsa-miR-4485-5p hsa-miR-4796-3p hsa-miR-4460 hsa-miR-373-3p hsa-let-7g-3p hsa-miR-1200 hsa-miR-6809-3p
hsa-miR-153-3p hsa-miR-1183 hsa-miR-139-5p hsa-miR-8485 hsa-miR-1913 hsa-miR-548n hsa-miR-4324 hsa-miR-3622b-3p hsa-miR-548az-3p hsa-miR-544b hsa-miR-4275 hsa-miR-4284 hsa-miR-106a-5p hsa-miR-6878-3p hsa-miR-4722-3p hsa-miR-187-5p hsa-miR-548t-5p hsa-miR-6514-3p hsa-miR-183-3p hsa-miR-5011-5p hsa-miR-7161-5p hsa-miR-6506-5p hsa-miR-6894-3p hsa-miR-20b-5p hsa-miR-150-5p
hsa-miR-6790-3p hsa-miR-507 hsa-miR-127-5p hsa-miR-1911-3p hsa-miR-6744-3p hsa-miR-642a-3p hsa-miR-4691-5p hsa-miR-558 hsa-miR-6890-3p hsa-miR-21-5p hsa-miR-519a-3p hsa-miR-4424 hsa-miR-92a-3p hsa-miR-1277-5p hsa-miR-891b hsa-miR-511-3p hsa-miR-519c-3p hsa-let-7g-5p hsa-miR-6891-3p hsa-miR-450b-5p hsa-miR-302a-3p hsa-miR-122-3p hsa-miR-24-3p hsa-miR-652-3p hsa-miR-193a-3p
hsa-miR-4682 hsa-miR-6829-3p hsa-miR-4797-5p hsa-miR-4733-3p hsa-miR-3177-5p hsa-miR-642b-3p hsa-miR-3152-3p hsa-miR-4328 hsa-miR-20a-5p hsa-let-7b-3p hsa-miR-93-5p hsa-miR-548p hsa-miR-329-3p hsa-miR-6833-3p hsa-miR-4729 hsa-miR-5692a hsa-miR-548ae-3p hsa-miR-4757-5p hsa-miR-548am-3p hsa-miR-148b-3p hsa-miR-16-5p hsa-miR-548u hsa-miR-4798-5p hsa-miR-1307-3p hsa-miR-3924
hsa-miR-6792-3p hsa-miR-4744 hsa-let-7a-2-3p hsa-miR-130b-3p hsa-miR-4668-5p hsa-miR-153-5p hsa-miR-454-3p hsa-miR-1468-3p hsa-miR-301b-3p hsa-miR-190a-3p hsa-miR-3609 hsa-miR-3666 hsa-miR-320a-3p hsa-miR-6072 hsa-miR-4673 hsa-miR-548l hsa-miR-300 hsa-miR-105-5p hsa-miR-519d-3p hsa-miR-3622a-3p hsa-miR-452-3p hsa-miR-302c-3p hsa-miR-548ah-3p hsa-miR-374a-5p hsa-miR-4645-5p
hsa-miR-33a-5p hsa-miR-129-5p hsa-miR-212-5p hsa-miR-30a-5p hsa-miR-381-3p hsa-miR-1247-3p hsa-miR-4668-3p hsa-miR-6809-5p hsa-miR-4772-3p hsa-miR-4793-5p hsa-miR-106b-5p hsa-miR-23a-3p hsa-miR-17-5p hsa-miR-660-3p hsa-miR-324-3p hsa-miR-3919 hsa-let-7a-3p hsa-miR-6778-3p hsa-miR-5696 hsa-miR-5196-3p hsa-miR-130a-5p hsa-miR-6727-3p hsa-miR-573 hsa-miR-5589-5p hsa-miR-1304-3p
hsa-miR-8084 hsa-miR-520d-3p hsa-miR-148a-3p hsa-miR-548ar-3p hsa-miR-4325 hsa-miR-3680-3p hsa-miR-98-3p hsa-miR-615-3p hsa-miR-219a-1-3p hsa-miR-548av-3p hsa-miR-135a-5p hsa-miR-5193 hsa-miR-205-5p hsa-miR-1179 hsa-miR-302e hsa-miR-548f-3p hsa-miR-6806-3p hsa-miR-6515-3p hsa-miR-6749-3p hsa-miR-6747-3p hsa-miR-362-3p hsa-miR-34a-5p hsa-miR-4436a hsa-miR-3174 hsa-miR-4707-3p
hsa-miR-132-3p hsa-miR-1236-3p hsa-miR-301a-3p hsa-miR-4452 hsa-miR-3677-5p hsa-miR-6807-5p hsa-miR-135b-5p hsa-miR-548c-3p hsa-let-7e-5p hsa-miR-1281 hsa-let-7f-1-3p hsa-miR-512-3p hsa-miR-4433b-3p hsa-miR-23c hsa-miR-3119 hsa-miR-548aj-3p hsa-miR-619-5p hsa-miR-548a-3p hsa-miR-520c-3p hsa-miR-520g-3p hsa-miR-4727-3p hsa-miR-3616-5p hsa-miR-6870-3p hsa-miR-6821-3p hsa-miR-4731-5p
hsa-miR-4789-5p hsa-miR-26b-5p hsa-miR-520a-3p hsa-miR-3160-3p hsa-miR-4768-5p hsa-miR-4694-3p hsa-miR-520e-3p hsa-miR-603 hsa-miR-181a-5p hsa-miR-4638-5p hsa-miR-4724-5p hsa-miR-4778-3p hsa-miR-4295 hsa-miR-520h hsa-miR-548az-5p hsa-miR-5000-3p hsa-miR-595 hsa-miR-3613-3p hsa-miR-186-3p hsa-miR-548aq-3p hsa-miR-149-5p hsa-miR-6771-3p
